Organism: Xenopus tropicalis
Source: Gene Ontology annotations
Aspect: biological process
Evidence codes: ISS sequence or structural similarity

Genes annotated directly (1):
- crip1 (cysteine-rich protein 1 (intestinal)): acts upstream of or within, ISS

GO term: cellular response to UV-B
Any process that results in a change in state or activity of a cell (in terms of movement, secretion, enzyme production, gene expression, etc.) as a result of a UV-B radiation stimulus. UV-B radiation (UV-B light) spans the wavelengths 280 to 315 nm.
Identifier: GO:0071493
Synonyms: cellular response to medium wave ultraviolet light stimulus; cellular response to medium wave ultraviolet radiation stimulus; cellular response to UV-B light stimulus; cellular response to UV-B radiation stimulus; cellular response to UVB light stimulus; cellular response to UVB radiation stimulus
Parent terms: is a response to UV-B; is a cellular response to UV
